# positive regulation of hematopoietic stem cell proliferation

Organism: Macaca mulatta
Source: Gene Ontology annotations
Aspect: biological process
Evidence codes: IBA biological aspect of ancestor; IEA electronic annotation

Any process that activates or increases the frequency, rate or extent of hematopoietic stem cell proliferation.

Genes annotated directly (2):
- KAT7 (lysine acetyltransferase 7): involved in, IEA
- THPO (thrombopoietin): involved in, IBA

Identifier: GO:1902035
Synonyms: positive regulation of hemopoietic stem cell proliferation; up regulation of hematopoietic stem cell proliferation; up regulation of hemopoietic stem cell proliferation; up-regulation of hematopoietic stem cell proliferation; up-regulation of hemopoietic stem cell proliferation; upregulation of hematopoietic stem cell proliferation
Parent terms: is a regulation of hematopoietic stem cell proliferation; is a positive regulation of stem cell proliferation
Regulates: positively regulates hematopoietic stem cell proliferation
